microRNA set: RP11-346I3.4
Species: Homo sapiens
Database: miEAA, NPInter mature

microRNAs (1):
- hsa-miR-106a-3p
